GO term: T cell extravasation
Species: Macaca mulatta
Database: Gene Ontology annotations
Description: The migration of a T cell from the blood vessels into the surrounding tissue.
Identifier: GO:0072683
Synonyms: T lymphocyte extravasation; T-cell extravasation; T-lymphocyte extravasation
Parent terms: is a cellular extravasation; is a T cell migration
Child terms with annotated genes: memory T cell extravasation (2)
Aspect: biological process
Evidence codes: IBA biological aspect of ancestor

Genes annotated directly (3):
- CD99 (CD99 molecule): involved in, IBA
- LOC106995376 (CD99 antigen): involved in, IBA
- XG (Xg glycoprotein): involved in, IBA

Further genes annotated to more specific terms (2):
- ITGAL (integrin subunit alpha L)
- F11R (F11 receptor)
